nucleate erythrocyte development
Danio rerio, ZFIN single-gene phenotypes, by affected structure or process

The process aimed at the progression of a nucleate erythrocyte over time, from initial commitment of the cell to a specific fate, to the fully functional differentiated cell.

Identifier: GO:0048823
Synonyms: nucleate RBC development; nucleate red blood cell development
Parent terms: is a erythrocyte development; part of nucleate erythrocyte differentiation
Child terms with annotated genes: nucleate erythrocyte maturation (2)
Aspect: biological process

Genes whose perturbation gives this phenotype (6):
- gata1a (GATA binding protein 1a): (disrupted) WT + MO1-gata1a ZDB-PUB-130624-1
- hscb (HscB mitochondrial iron-sulfur cluster cochaperone): (disrupted) WT + MO1-hscb ZDB-PUB-200708-28
- slc48a1b (solute carrier family 48 member 1b): (disrupted) WT + MO2-slc48a1b ZDB-PUB-080422-6
- smim1 (small integral membrane protein 1): (decreased occurrence) WT + MO1-smim1 ZDB-PUB-130416-27
- tnnt2a (troponin T type 2a (cardiac)): (disrupted) WT + MO1-tnnt2a ZDB-PUB-130624-1
- vgll4b (vestigial-like family member 4b): (delayed) vgll4b<zf3437/zf3437> ZDB-PUB-190921-4

Further genes annotated to more specific terms (1):
rpl11
